Endothelial cells, Gland
Mus musculus, singleCellBase

Subtypes: Lymphatic endothelial cells (LECs)
Papers: Single-cell transcriptomics of 20 Mouse organs creates a Tabula Muris | Single-cell RNA-sequencing analysis of estrogenand endocrine-disrupting chemical-induced reorganization of Mouse mammary gland | Tissue-resident macrophages promote extracellular matrix homeostasis in the mammary gland stroma of nulliparous Mouse | Single-cell profiling of long noncoding RNAs and their cell lineage commitment roles via RNA-DNA-DNA triplex formation in mammary epithelium
Tissue: Gland

Markers, PMID 30283141 (2):
- Pecam1 (platelet/endothelial cell adhesion molecule 1)
- Esam (endothelial cell-specific adhesion molecule)

Markers, PMID 31701034 (7):
Id1, Pecam1, Egfl7, Fabp4, Plvap, Lrg1, Apold1

Markers, PMID 32479261 (1):
- Lyve1 (lymphatic vessel endothelial hyaluronan receptor 1)

Markers, PMID 32930441 (3):
- S1pr1 (sphingosine-1-phosphate receptor 1)
- Eng (endoglin)
- Emcn (endomucin)
